Thi-Box – Thiamine iModulon
Bacillus subtilis 168, iModulonDB, dataset nicolas

Regulator: Thi-box
Function: Synthesis and uptake of thiamine
Category: Other Organics
Overlap with the known regulon: precision 100%, recall 83%
Method: independent component analysis of an RNA expression compendium
Expression variance explained: 2.13%

Member genes:
- Thi-box (BSU__misc_RNA_11): Thi-box RNA
- thiC (BSU_08790): 4-amino-5-hydroxymethyl-2-methylpyrimidine phosphate (HMP-P) synthase [Coenzyme transport and metabolism]
- BSU_misc_RNA_14 (BSU__misc_RNA_14)
- tenA (BSU_11650): thiaminase II [Transcription]
- tenI (BSU_11660): thiazole tautomerase [Coenzyme transport and metabolism]
- thiO (BSU_11670): glycine oxidase [Amino acid transport and metabolism]
- thiS (BSU_11680): sulfur carrier protein
- thiG (BSU_11690): thiamin thiazole synthase [Coenzyme transport and metabolism]
- thiF (BSU_11700): unknown [Coenzyme transport and metabolism]
- thiD (BSU_11710): 4-amino-5-hydroxymethyl-2-methylpyrimidinepyrophosphate kinase [Coenzyme transport and metabolism]
- thiX (BSU_13210): thiamine [SW|ECF transporter] (membrane-spanning T protein) [Inorganic ion transport and metabolism]
- thiW (BSU_13220): thiamine [SW|ECF transporter] (ATP-binding protein) [Inorganic ion transport and metabolism]
- thiV (BSU_13230): thiamine [SW|ECF transporter] (membrane protein, thiamine-specific S protein) [Function unknown]
- thiU (BSU_13240): thiamine [SW|ECF transporter] (binding protein) [Function unknown]
- thiT (BSU_30990): S protein of thiamine [SW|ECF transporter] [Function unknown]
